# PMC3096978__F4

Organism: Homo sapiens
Source: Harmonizome dataset PFOCR Pathway Figure Associations 2024
Set type: pathway
Association: protein-pathway associations extracted from figures in published literature
Measurement: association by literature curation

Functional network connections between HRneg/Tneg signature genes (Pathway Figure Optical Character Recognition, )

Genes (19):
- ACTA1 (actin alpha 1, skeletal muscle)
- AKT1 (AKT serine/threonine kinase 1)
- CCL3 (C-C motif chemokine ligand 3)
- CCR7 (C-C motif chemokine receptor 7)
- CLIC5 (CLIC family member 5)
- CXCL13 (C-X-C motif chemokine ligand 13)
- EEF1G (eukaryotic translation elongation factor 1 gamma)
- EXOC7 (exocyst complex component 7)
- FN1 (fibronectin 1)
- HAPLN1 (hyaluronan and proteoglycan link protein 1)
- IFNG (interferon gamma)
- IL10 (interleukin 10)
- MAPK1 (mitogen-activated protein kinase 1)
- MAPK11 (mitogen-activated protein kinase 11)
- RGS4 (regulator of G protein signaling 4)
- RPS28 (ribosomal protein S28)
- SP1 (Sp1 transcription factor)
- STAT3 (signal transducer and activator of transcription 3)
- TNF (tumor necrosis factor)

Study: PMC3096978
Link: https://pfocr.wikipathways.org/figures/PMC3096978__F4.html
